GO term: regulation of vascular endothelial growth factor production
Species: Macaca mulatta
Database: Gene Ontology annotations
Description: Any process that modulates the frequency, rate, or extent of production of vascular endothelial growth factor.
Identifier: GO:0010574
Parent terms: is a regulation of cytokine production
Regulates: regulates vascular endothelial growth factor production
Child terms with annotated genes: positive regulation of vascular endothelial growth factor production (24); negative regulation of vascular endothelial growth factor production (1)
Aspect: biological process
Evidence codes: IEA electronic annotation

Genes annotated directly (2):
- CCR2 (C-C motif chemokine receptor 2): involved in, IEA
- IL6 (interleukin 6): involved in, IEA

Further genes annotated to more specific terms (24):
CCBE1, HIF1A, ARNT, CXCL17, C3AR1, HPSE, CYP1B1, NOX1, GATA4, EIF2AK3, IL1A, BRCA1, ATF4, RELA, IL1B, C5, SULF2, ISL1, C3, C5AR1, RORA, FLT4, SULF1, SARS1
